Organism: Homo sapiens
Source: Enrichr library Rummagene transcription factors
Set type: gene sets mined from supplementary tables of open-access papers
Resource: https://rummagene.com/

Genes (10):
- RARG (retinoic acid receptor gamma)
- NFYC (nuclear transcription factor Y subunit gamma)
- PPARD (peroxisome proliferator activated receptor delta)
- PRDM1 (PR/SET domain 1)
- KLF13 (KLF transcription factor 13)
- IRF8 (interferon regulatory factor 8)
- EGR2 (early growth response 2)
- FOXD1 (forkhead box D1)
- BCL6 (BCL6 transcription repressor)
- MAFB (MAF bZIP transcription factor B)

Gene set: PMC2810662-gb-2009-10-11-r121-S6.XLSX-Sheet2-FOS FOS
Study: PMC2810662
